Organism: Mus musculus
Source: Gene Ontology annotations
Aspect: molecular function
Evidence codes: IEA electronic annotation; ISO sequence orthology; ISS sequence or structural similarity

Genes annotated directly (1):
- Alg2 (ALG2 alpha-1,3/1,6-mannosyltransferase): enables, IEA; ISS; ISO

GO term: GDP-Man:Man(1)GlcNAc(2)-PP-Dol alpha-1,3-mannosyltransferase activity
Catalysis of the reaction: a beta-D-Man-(1->4)-beta-D-GlcNAc-(1->4)-alpha-D-GlcNAc-diphospho-di-trans,poly-cis-dolichol + GDP-alpha-D-mannose = an alpha-D-Man-(1->3)-beta-D-Man-(1->4)-beta-D-GlcNAc-(1->4)-alpha-D-GlcNAc-diphospho-di-trans,poly-cis-dolichol + GDP + H+.
Identifier: GO:0004378
Synonyms: GDP-D-mannose:D-Man-beta-(1->4)-D-GlcNAc-beta-(1->4)-D-GlcNAc-diphosphodolichol 3-alpha-mannosyltransferase activity
Parent terms: is a alpha-1,3-mannosyltransferase activity; is a GlcNAc(2)-PP-Dol mannosyltransferase activity
